Organism: Homo sapiens
Source: ChEA3, Enrichr query co-occurrence library
Content: the 300 genes that most often appear with the factor in gene lists submitted for enrichment analysis

Co-occurring genes (299):
EGR1 NCOA3 ZNF264 LCOR FEM1C ZNF460 ZNF776 ZNF417 DDIT4 ZNF551 SRCAP ZNF772 ZNF304 ZNF548 ZNF749 ZNF550 ZNF805 ZNF566 ZNF615 MELTF ZNF773 SMIM29 ZNF585B ZNF419 ZNF17
ZNF28 ZNF234 PRKCSH PXDN CCND2 ZNF669 ZNF614 LRIG1 DDR2 PIGU JUN BHLHE40 ZNF549 ZNF426 ZNF701 GNPDA1 FOS ZNF557 ZNF416 ZNF562 PDPK1 ZNF121 ZNF587 AURKB ZNF134
GDF15 HOOK2 RHOB ZNF461 OSER1 ZNF529 ZNF320 ZNF845 ZNF813 PMAIP1 CXCL10 ZNF160 ZNF627 PPP1R15A ID3 POLR1G HHAT COLEC11 PCDHB16 ZNF136 CHD6 ZNF14 ZNF544 ZNF480 MDM4
ZBTB8A ZNF43 FANCA ATF3 VSIG2 ZNF8 ZFP14 ITM2C ZSCAN12 ZNF791 ZNF766 ZNF100 SLC7A5 ZNF253 ZNF283 ZNF493 ZNF527 POLR1B ZNF420 ZNF490 ZNF221 DHX8 ZFP30 ZNF224 ZNF256
ZNF470 ZNF681 ZNF462 ZSCAN22 CELSR1 CBX5 ZNF468 ARHGAP42 ZNF680 ZNF347 PDE4DIP CADPS2 MLF2 ZNF45 ZNF616 ZNF567 ZNF611 ZSCAN29 TNFAIP3 IRF1 TCF7L2 ZNF606 ZNF594 ZNF267 ZNF780B
ZNF814 ZNF573 ZNF708 ZNF317 KLHL28 CXCL8 ZNF568 ARRDC4 HOOK3 ETS1 ZNF180 ZNF583 ZNF251 TP53INP1 ZNF254 ZNF440 HOOK1 FBXL20 ZNF792 ZNF227 JUNB SERPINB8 GATAD2B DPYSL2 ARRDC3
ZNF507 ZNF530 ZNF211 ZNF345 ZNF83 UGCG BIRC3 ATM KAT6B MYO10 SLC22A5 KMT2C CHD9 BCLAF1 E2F7 AHR MYC BTG2 SLC7A11 SORT1 NFAT5 ZXDB TAOK1 ZNF429 ZNF181
ZNF844 DMTF1 FZD9 AKAP13 PKN1 TNRC6B ZNF780A ZNF665 ZNF785 ZNF552 ZNF415 ZNF765 ZC3H12C SPRY2 RGS2 MRTFA NFIA ZIK1 ZNF260 MKI67 MRPS7 TRIB2 ZNF740 POLR2D ZNF431
ZNF154 ZNF486 PPP1R15B HECA NFIB INPP5B SGK1 ARID5B PHLDA1 ZBTB39 BCL11A ZNF175 ZNF786 MAP1B ZNF329 ZNF430 USP37 GOLGA3 FAT1 EFNB2 TP53 ZNF641 CXCR4 CCN2 SYNE2
ABL2 INSL6 ZNF292 CHEK2 PRDM1 DDIT3 ZNF91 ZNF92 ZNF30 ETV5 ARID3B LAMC1 BACH2 CHD7 PDIK1L LRP6 IGF1R CHD1 RNF141 ZNF432 ZNF623 ARHGEF12 ARID3A PER2 THBS1
CPA4 TXNIP CISD2 SESN3 LDLR PITRM1 CPEB4 KLF6 IL6R ZNF547 ZNF85 ZNF793 ZNF816 ZNF808 LIFR PLPPR3 MCL1 ZFP36 ZFP82 ADM ZFHX3 POPDC1 AKAP12 ZNF155 ZNF649
ZNF274 ZNF350 ZNF443 N4BP2 PTGS2 FAT4 LGALS12 ATAD2B HIF1A AKAP5 DUSP12 PTAR1 KIF20B ZNF184 ZNF451 ZNF875 ZNF324 CTDSP2 SH2B3 KLF7 KDM5B ZBTB6 KLF4 ZNF436

Transcription factor: ZNF543 (zinc finger protein 543)
